Nonketotic hypoglycemia
Homo sapiens, DisGeNET, all sources

UMLS: C1865292
Class: Finding

Score 0.1 to 0.3 (11):
ACADL, ACADVL, AKT2, CPT2, HMGCL, MEN1, RET, ITGA8, FGF20, ACAD9, GREB1L
